monoatomic cation:bicarbonate symporter activity
Homo sapiens, Harmonizome dataset GO Molecular Function Annotations 2025

Link: http://amigo.geneontology.org/amigo/term/GO:0140410
Set type: molecular function
Association: gene-molecular function associations from curated gene annotations
Measurement: association by literature curation

Genes (13):
SLC39A14 SLC39A4 SLC39A5 SLC4A4 SLC39A12 SLC4A9 SLC4A5 SLC39A10 SLC4A8 SLC4A7 SLC39A6 SLC39A8 SLC4A10
